ABplpaaap
Caenorhabditis elegans, WormBase anatomy annotations

embryonic cell

Identifier: WBbt:0006313
Parent terms: is a embryonic cell

Genes expressed here (6):
- egl-18 (Putative transcription factor egl-18): WBPaper00004833
- elt-6 (Transcription factor elt-6): WBPaper00040986; WBPaper00004833
- hcp-3 (Histone H3-like centromeric protein hcp-3): uncertain, WBPaper00005281
- hlh-2 (Helix-loop-helix protein hlh-2): WBPaper00002826
- pes-1 (Forkhead box protein pes-1): WBPaper00001926
- ten-1 (EGF-like domain-containing protein;Teneurin-1;Tox-GHH domain-containing protein): WBPaper00025239

Genes expressed here: WBPaper00040986 (26):
- attf-4 (AT hook-containing protein attf-4)
- C50F7.5 (Basic proline-rich protein)
- cdc-5L (Cell division cycle 5-like protein)
- ceh-21 (Homeobox protein ceh-21)
- ceh-36 (Homeobox protein ceh-36)
- ceh-41 (Homeobox domain-containing protein)
- cep-1 (Transcription factor cep-1)
- cnd-1 (Neurogenic differentiation factor 1)
- dhhc-10 (Palmitoyltransferase)
- dpl-1 (Transcription factor dpl-1)
- dsl-1 (Delta-like protein dsl-1)
- egl-27 (Egg-laying defective protein 27;GATA-type domain-containing protein)
- F21D5.9 (C2H2-type domain-containing protein)
- fkh-4 (Forkhead box protein fkh-4)
- hmg-1.2 (High mobility group protein 1.2)
- lin-26 (Transcription factor lin-26)
- lsy-27 (Zinc finger protein lsy-27)
- madf-10 (MADF domain-containing protein)
- myrf-2 (Myelin regulatory factor homolog 2, N-terminal)
- pbrm-1 (Bromo domain-containing protein;HMG box domain-containing protein)
- pha-4 (Defective pharyngeal development protein 4)
- R144.3 (C2H2-type domain-containing protein)
- saeg-2 (Suppressor of activated egl-4 protein 2)
- sma-9 (Transcription factor sma-9)
- sup-37 (C2H2-type domain-containing protein)
- swsn-7 (ARID domain-containing protein;SWI/SNF chromatin remodeling complex subunit swsn-7)
